Gene list: BL1008 (FKBP15)
Species: Homo sapiens
Database: Harmonizome dataset NURSA Protein Complexes
Set type: protein complex
Association: protein-protein complex associations by identification of protein in complex recovered using IP-MS
Measurement: protein complex by immuno-precipitation followed by mass spectrometry

Genes (122):
PTBP1, CCAR2, LARS1, IPO5, DDX17, CCT2, FKBP15, GALNT10, PRPF19, POLR1C, DDX39A, KDM1A, SMARCA5, RPL27, GCN1, DCD, RUVBL1, SRP14, ZC3H18, FMO4, LMNA, NDRG1, TOP2B, ZBTB43, DARS1,
NHP2, ACTG1, EEF1E1, CCT7, FUBP1, FEN1, PRKAR2A, PRPF40B, CSE1L, RPLP0, CCT5, EIF4G1, EEF1G, KARS1, NAT10, TNPO1, PCBP3, CKAP5, PRDX1, ARHGEF2, HSPD1, UBA52, CNOT1, HNRNPU, CAMSAP2,
ACTG2, SEC16A, HSPA1L, SYNE2, RARS1, IARS1, TUBB3, CLINT1, HSP90AA1, SNRPA1, OXSR1, TUBA3E, CLASP2, RFC3, HSPA1B, TUBB, TUBB6, SEPTIN7, TUBA1B, POLD2, RPL7, TRIP13, CCT8, CCT3, DSP,
RBBP7, EPS15, RGPD8, RFC4, IQGAP1, IPO9, PCBP2, DDX5, SEPTIN8, TLN1, ARFGAP3, FASN, NARS1, TUBA1C, VIM, PIK3R4, EIF4A2, GOLGA2, EEF1A1, TOP2A, HSPA8, PCBP1, EPRS1, GTF2I, USO1,
HNRNPK, SEPTIN6, PHGDH, MARS1, MTRES1, HSPA2, EEF1A2, HSPA6, HSP90B1, HSPA1A, SCYL2, AHNAK, NIBAN2, HSPA5, HSPB1, TUBB4B, SEPTIN9, CCT4, TXN, TUBB2A, HSP90AB1, RUVBL2
